Organism: Caenorhabditis elegans
Source: Gene Ontology annotations
Aspect: molecular function
Evidence codes: IPI physical interaction

Genes annotated directly (2):
- pat-10 (EF-hand domain-containing protein): enables, IPI with tni-1 PMID:15743415; IPI with tni-3 PMID:15743415; IPI with unc-27 PMID:15743415
- tnc-2: enables, IPI with tni-1 PMID:15743415; IPI with tni-3 PMID:15743415; IPI with tni-4 PMID:15743415; IPI with unc-27 PMID:15743415

GO term: troponin I binding
Binding to troponin I, the inhibitory subunit of the troponin complex.
Identifier: GO:0031013
Parent terms: is a cytoskeletal protein binding
